# HTLV-I Infections

Organism: Homo sapiens
Source: Harmonizome dataset HuGE Navigator Gene-Phenotype Associations
Set type: phenotype
Association: gene-phenotype associations by automated GWAS curation
Measurement: genetic association by text-mining

Genes (23):
- MBL2 (mannose binding lectin 2)
- TNFRSF1A (TNF receptor superfamily member 1A)
- HLA-DRB1 (major histocompatibility complex, class II, DR beta 1)
- TNF (tumor necrosis factor)
- CCR5 (C-C motif chemokine receptor 5)
- HLA-A (major histocompatibility complex, class I, A)
- IFNL3 (interferon lambda 3)
- PRF1 (perforin 1)
- IL1B (interleukin 1 beta)
- HLA-DQB1 (major histocompatibility complex, class II, DQ beta 1)
- FAS (Fas cell surface death receptor)
- IL6 (interleukin 6)
- VDR (vitamin D receptor)
- LTA (lymphotoxin alpha)
- TNFRSF1B (TNF receptor superfamily member 1B)
- IL10 (interleukin 10)
- CXCL12 (C-X-C motif chemokine ligand 12)
- SLC2A1 (solute carrier family 2 member 1)
- CCL2 (C-C motif chemokine ligand 2)
- MASP2 (MBL associated serine protease 2)
- CD209 (CD209 molecule)
- HLA-B (major histocompatibility complex, class I, B)
- HLA-C (major histocompatibility complex, class I, C)
